# amyloid-beta formation

Organism: Homo sapiens
Source: Harmonizome dataset GO Biological Process Annotations 2025
Set type: biological process
Association: gene-biological process associations from curated gene annotations
Measurement: association by literature curation

Genes (10):
PSENEN PSEN1 ABCA7 APH1B NCSTN APH1A APOA1 BACE1 PSEN2 DYRK1A

Link: http://amigo.geneontology.org/amigo/term/GO:0034205
